Set: Heme biosynthesis
Species: Homo sapiens
Database: Harmonizome dataset PANTHER Pathways
Description: The chemical reactions and pathways resulting in the formation of heme, any compound of iron complexed in a porphyrin (tetrapyrrole) ring, from less complex precursors. (Gene Ontology, GO_0006783)
Link: http://www.pantherdb.org/pathway/pathDetail.do?clsAccession=P02746
Set type: pathway
Association: protein-pathway associations from curated pathways
Measurement: association by literature curation

Genes (10):
ALAD, COX10, CPOX, EARS2, EPRS1, FECH, HMBS, PPOX, QARS, UROD
